Organism: Xenopus laevis
Source: Gene Ontology annotations
Aspect: molecular function
Evidence codes: ISS sequence or structural similarity

Genes annotated directly (1):
- bglap.S (bone gamma-carboxyglutamate protein S homeolog): enables, ISS

GO term: structural constituent of bone
The action of a molecule that contributes to the structural integrity of bone.
Identifier: GO:0008147
Parent terms: is a structural molecule activity
